Organism: Mus musculus
Source: Mouse Genome Informatics, Mammalian Phenotype annotations of single-gene genotypes

Genes whose perturbation gives this phenotype (7):
- Adgrv1 (adhesion G protein-coupled receptor V1): Adgrv1<tm2Msat>/Adgrv1<tm2Msat> PMID:17295842
- Cdh23 (cadherin related 23 (otocadherin)): Cdh23<v-2J>/Cdh23<v-2J> PMID:18339676
- Myo15a (myosin XVA): Myo15a<sh2>/Myo15a<sh2> PMID:26302205
- Myo7a (myosin VIIA): Myo7a<4626SB>/Myo7a<4626SB> PMID:18339676
- Pcdh15 (protocadherin 15): Pcdh15<av-3J>/Pcdh15<av-3J> PMID:18339676
- Ush1c (USH1 protein network component harmonin): Ush1c<tm1.1Ugds>/Ush1c<tm1.1Ugds> PMID:18339676
- Ush1g (USH1 protein network component sans): Ush1g<js>/Ush1g<js> PMID:18339676

Further genes annotated to more specific terms (2):
Whrn Grxcr1

Phenotype: abnormal cochlear hair cell inter-stereocilial links morphology
any structural anomaly in the morphologically and biochemically distinct link types that extend between the stereocilia of cochlear hair bundles; link types can be distinguished by their relative sensitivities to treatment with calcium chelators and the protease subtilisin; in the mature mouse cochlea, tip links and horizontal top connectors are the only inter-stereocilial links associated with the hair bundle; ankle links and transient lateral links are both prominent features of developing auditory hair bundles
Identifier: MP:0004577
Parent terms: is a abnormal cochlear hair cell stereociliary bundle morphology
Child terms with annotated genes: abnormal cochlear hair bundle tip links morphology (4); abnormal cochlear hair bundle transient lateral links morphology (1); abnormal cochlear hair bundle ankle links morphology (2)
